Disease: IMMUNODEFICIENCY 15
Species: Rattus norvegicus
Database: Rat Genome Database disease ontology annotations
Description: Autosomal recessive or dominant syndromes in which there is a deficiency or defect in the mechanisms of immunity, either cellular or humoral.
Identifier: DOID:9008991
Parent terms: is a primary immunodeficiency disease
Child terms with annotated genes: immunodeficiency 15B (1); immunodeficiency 15A (1)
Evidence codes: ISO sequence orthology

Genes annotated directly (1):
- Ikbkb (inhibitor of nuclear factor kappa B kinase subunit beta): ISO from ClinVar PMID:25741868
